Gene list: PMC8390679-41467 2021 25186 MOESM5 ESM.xlsx-HOXD4-Unnamed 2 HOXD4
Species: Homo sapiens
Database: Enrichr library Rummagene transcription factors
Study: PMC8390679
Set type: gene sets mined from supplementary tables of open-access papers
Resource: https://rummagene.com/

Genes (34):
NGRN, DCAF6, PAIP1, HOXB13, BDNF, MXD3, ASXL1, RGS12, CLIC5, CYP1B1, SATB1, DUSP6, VMA21, LRRC2, PTBP2, CTNNA3, SACK1F, SPTAN1, ZNF532, HOXC6, FBXO32, SMAD9, CCNF, MVB12A, SKAP2,
HOOK2, PAFAH2, LYPD6, NFIL3, OSBPL7, DES, DCUN1D4, EFCAB11, ZNF609
